# presynapse

Organism: Bos taurus
Source: Gene Ontology annotations
Aspect: cellular component
Evidence codes: IBA biological aspect of ancestor; IDA direct assay; IEA electronic annotation; ISS sequence or structural similarity

The part of a synapse that is part of the presynaptic cell.

Genes annotated directly (14):
- AAK1 (AP2 associated kinase 1): is active in, IBA | located in, ISS; IEA
- CASKIN1 (CASK interacting protein 1): is active in, IDA (part of glutamatergic synapse; part of retina) PMID:25123431
- CPLX2 (complexin 2): is active in, IEA | located in, IEA; ISS
- DNAJC5 (DnaJ heat shock protein family (Hsp40) member C5): is active in, IBA; IEA
- GRAP (GRB2 related adaptor protein): located in, ISS
- ITPR1 (inositol 1,4,5-trisphosphate receptor type 1): located in, IDA (part of axon; part of cerebellum) PMID:1311032
- SEPTIN3 (septin 3): located in, ISS
- SEPTIN5 (septin 5): located in, ISS
- SEPTIN8 (septin 8): located in, ISS; IEA | part of, ISS
- SH3GL1 (SH3 domain containing GRB2 like 1, endophilin A2): is active in, IBA
- SLC8A2 (solute carrier family 8 member A2): is active in, IBA | located in, IEA
- SYN1 (synapsin I): located in, IEA; ISS
- SYNJ1 (synaptojanin 1): is active in, IBA | located in, IEA
- SYNJ2 (synaptojanin 2): is active in, IBA | located in, IEA

Genes annotated directly: located in, IEA (83):
DGKI, FCHO2, CDH2, UNC13B, ARHGAP44, PRSS12, GIT1, CHRNA6, NOG, CHRNA2, SNAP47, MME, FXR1, AP2A2, SLC5A7, SLC32A1, ERC2, ATP6V0D1, GABBR1, PDZD11, NLGN3, SLC22A3, DNAJC6, ATP6V0A4, BAIAP3,
SYT12, HSPA8, DLG4, LIN7A, AP2B1, SNAP25, STXBP2, ADCY1, ADORA2B, SNAP29, ATP6V1D, CHRNA3, GRM2, CHRD, SLC29A4, AP3M2, MX2, SYP, MX1, OPHN1, STXBP1, SLC2A1, GSK3B, TPRG1L, CHRNB3,
SCRIB, BMP2K, DNM2, CYP46A1, CNR1, RPH3AL, SLC6A1, SMCR8, ADRA2A, SLC22A1, UNC13C, BTBD8, SPHK1, CHRNA1, NGFR, ERC1, SV2A, METTL5, FXR2, CADPS, PRKN, SLC22A2, UNC13A, SLC4A8, SNCA,
SLC6A4, BSN, CHRNA5, LIN7B, LIN7C, ATP6V1H, CADPS2, NRN1

Genes annotated directly: is active in, IEA (28):
CNTN6 S1PR4 VPS52 NAPEPLD S1PR2 DGKQ CDK5R2 RPL22 ARPC2 S1PR5 THY1 AP3B2 TRPC5 PRUNE2 AP1G1 SEMA7A PPFIA4 PTK2B RGS7BP PRAF2 CRMP1 YWHAH DVL1 STX3 FBXO45
LRFN2 PFN2 S1PR1

Genes annotated directly: located in, ISS; IEA (11):
- ROGDI (rogdi atypical leucine zipper)
- GRK3 (G protein-coupled receptor kinase 3)
- DNM1 (dynamin 1)
- SLC6A17 (solute carrier family 6 member 17)
- TBC1D24 (TBC1 domain family member 24)
- HTR2A (5-hydroxytryptamine receptor 2A)
- CABP4 (calcium binding protein 4)
- RAB3A (RAB3A, member RAS oncogene family)
- CPLX1 (complexin 1)
- SLC4A10 (solute carrier family 4 member 10)
- GRK2 (G protein-coupled receptor kinase 2)

Further genes annotated to more specific terms (228):
A0A3Q1LRT3, A0AAA9T8B8, A0AAA9TZG1, A0ABI0NTC0, ACTB, ACTG1, ADCY8, ADGRL1, AMPH, ANO1, ANO2, AP2M1, AP3D1, ARL6IP5, ATP2B1, ATP2B2, ATP6AP1, ATP6AP2, ATP6V0A1, ATP6V0C, ATP6V0E2, ATP6V1B2, ATP6V1C1, ATP6V1E1, ATP6V1F,
ATP6V1G1, ATP6V1G2, ATP6V1G3, BDNF, BLOC1S6, BORCS5, C1QB, CACNA1A, CACNA2D1, CACNA2D3, CADM3, CALB1, CALB2, CALM2, CASR, CDK16, CHRNA4, CHRNA7, CHRNB2, CLCN3, CLTA, CLTB, CNTN1, CNTN5, CNTNAP4,
COPS4, CPLX3, CPLX4, CTBP2, DAO, DLG2, DNM1L, DRD2, DTNBP1, EFNB2, EFNB3, EGFLAM, EPHA4, EPHB2, ERBB2, F1MHU6, F1N5A3, FLRT2, FMR1, FUS, G3MZB6, GAD1, GAD2, GAPDH, GHRH,
GIPC1, GLRA3, GPR151, GPR158, GRIK4, GRIK5, GRIN2A, GRM7, HCN1, HTR1B, HTT, ICA1, IGSF21, IL31RA, ITSN1, KCNA2, KCNA6, KCNC1, KCNC2, KCNC3, KCNH1, KCNJ3, KCNJ9, KCNMA1, KCTD12,
KCTD16, KCTD8, KIRREL3, LAMP1, LAMP5, LGI3, LOC101904627, LPAR2, LRFN3, LRRK2, MCTP1, MCTP2, MFF, MPP4, MT3, MYO6, NAPA, NAPB, NDEL1, NECTIN1, NEFL, NGF, NOS1, NPFF, NRXN1,
NRXN2, NRXN3, NTF3, NTF4, NTM, NTNG1, NTNG2, NTRK2, NTS, OSBPL2, OTOF, PACSIN1, PARK7, PCDH17, PCDH8, PCLO, PDE2A, PHAF1, PIAS1, PIAS3, PICK1, PPFIA3, PPT1, PRKCB, PRRT1,
PTPRN, PTPRS, RAB11B, RAB26, RAB3B, RAB3C, RAB5A, RABAC1, RAC1, RAD51, RGS9, RIMS1, RNF112, RPH3A, SCAMP5, SCGN, SEMA4C, SENP5, SENP7, SEPTIN1, SEPTIN4, SLC17A5, SLC17A6, SLC17A7, SLC17A8,
SLC18A1, SLC18A2, SLC18A3, SLC18B1, SLC1A1, SLC30A3, SLC35D3, SLC6A2, SLC6A3, SLC8A3, SLC9B2, SNAPIN, SNCB, SNCG, STON1, STX19, STX1A, STX1B, STX7, SV2B, SV2C, SVOP, SYAP1, SYN2, SYN3,
SYNDIG1, SYNGR2, SYNGR3, SYNGR4, SYNPR, SYPL1, SYPL2, SYT1, SYT2, SYT7, SYT8, TANC1, TENM2, TH, TMED9, TMEM163, TMEM230, TOR1A, TPBG, TRAPPC4, TRIM9, TRIO, TSPOAP1, VAMP1, VAMP2,
VAMP4, VPS11, ZNRF1

Identifier: GO:0098793
Synonyms: presynaptic terminal
Parent terms: is a cellular anatomical structure; part of synapse
Child terms with annotated genes: synaptic vesicle (129); presynaptic membrane (82); terminal bouton (20); axon terminus (51); presynaptic active zone (37); presynaptic endosome (2); presynaptic endocytic zone (3); presynaptic cytosol (11); presynaptic cytoskeleton (3)
